Structure: lateral ventricle
Species: Mus musculus
Database: Alliance of Genome Resources curated wild-type expression
Identifier: EMAPA:16914
Parent terms: is a brain ventricle; part of telencephalon
Child terms with annotated genes: telencephalic part of interventricular foramen (3); lateral ventricle choroid plexus (326); anterior horn of lateral ventricle (1); posterior horn of lateral ventricle (1); superior horn of lateral ventricle (3); lateral ventricle ependyma (46); lateral ventricle subependymal layer (8)
Aspect: anatomical structure
Further genes annotated only to more specific terms: 342

Genes expressed here (109):
- Fgfr1 (fibroblast growth factor receptor 1): (TS21, RNA in situ) PMID:20131355; (TS20, RNA in situ) PMID:1321062
- Cx3cr1 (C-X3-C motif chemokine receptor 1): (TS24, knock-in reporter) PMID:36753421; (TS20, knock-in reporter) PMID:36753421; 2 more
- Capn5 (calpain 5): (TS28, knock-in reporter)
- Aff2 (AF4/FMR2 family, member 2): (TS20, RNA in situ) PMID:9467002
- Robo3 (roundabout guidance receptor 3): (TS20, RNA in situ) PMID:14678835
- Top2a (topoisomerase (DNA) II alpha): (TS28, RNA in situ) PMID:24154525
- Grb10 (growth factor receptor bound protein 10): (TS22, RNA in situ) PMID:12829789; (TS22, immunohistochemistry) PMID:12829789; 1 more
- Ncdn (neurochondrin): (TS22, knock-in reporter) PMID:14559245
- Casp12 (caspase 12): (TS28, knock-in reporter)
- Efhc1 (EF-hand domain (C-terminal) containing 1): (TS24, immunohistochemistry) PMID:20015616; (TS26, immunohistochemistry) PMID:18164683
- Prdm16 (PR domain containing 16): (TS17, RNA in situ) PMID:19853285
- Cep170b (centrosomal protein 170B): (TS23, RNA in situ) PMID:21267068
- Snrpe (small nuclear ribonucleoprotein E): (TS27, RNA in situ) PMID:16033648
- Tmem70 (transmembrane protein 70): (TS23, RNA in situ) PMID:21267068
- Tnfrsf19 (tumor necrosis factor receptor superfamily, member 19): (TS20, RNA in situ) PMID:12972005
- H2ac25 (H2A clustered histone 25): (TS28, RNA in situ) PMID:24154525
- Utrn (utrophin): (TS20, RNA in situ) PMID:8589441; (TS23, RNA in situ) PMID:8589441
- Axl (AXL receptor tyrosine kinase): (TS28, knock-in reporter)
- Dag1 (dystroglycan 1): (TS20, RNA in situ) PMID:8589441; (TS23, RNA in situ) PMID:8589441
- H2-M3 (histocompatibility 2, M region locus 3): (TS24, RNA in situ) PMID:26040564; (TS20, RNA in situ) PMID:26040564
- Bmp6 (bone morphogenetic protein 6): (TS21, RNA in situ) PMID:9187146
- Alk (anaplastic lymphoma kinase): (TS20, immunohistochemistry) PMID:16458083
- Lrrn1 (leucine rich repeat protein 1, neuronal): (TS17, RNA in situ) PMID:12923295
- Tpp1 (tripeptidyl peptidase I): (TS28, knock-in reporter)
- Arl13b (ADP-ribosylation factor-like 13B): (TS26, immunohistochemistry) PMID:19776033
- Sulf1 (sulfatase 1): (TS17, RNA in situ) PMID:17116694
- Dnali1 (dynein, axonemal, light intermediate polypeptide 1): (TS24, immunohistochemistry) PMID:29317443
- Pgf (placental growth factor): (TS24, immunohistochemistry) PMID:26646502; (TS22, immunohistochemistry) PMID:26646502; 1 more
- Mmp9 (matrix metallopeptidase 9): (TS23, RNA in situ) PMID:7493406; (TS19, RNA in situ) PMID:7493406
- Hnrnpa1 (heterogeneous nuclear ribonucleoprotein A1): (TS27, RNA in situ) PMID:16033648
- Gad2 (glutamic acid decarboxylase 2): (TS23, RNA in situ) PMID:21267068
- Mapk4 (mitogen-activated protein kinase 4): (TS28, RNA in situ) PMID:20956558
- Asxl1 (ASXL transcriptional regulator 1): (TS17, RNA in situ) PMID:16412590; (TS18, RNA in situ) PMID:16412590
- 1700012B09Rik (RIKEN cDNA 1700012B09 gene): (TS20, knock-in reporter) PMID:28666954
- Cfap206 (cilia and flagella associated protein 206): (TS24, RNA in situ) PMID:32376681
- Bhlhe41 (basic helix-loop-helix family, member e41): (TS20, RNA in situ) PMID:12175508; (TS17, RNA in situ) PMID:12175508
- Tpbg (trophoblast glycoprotein): (TS22, immunohistochemistry) PMID:15977177
- Neurog1 (neurogenin 1): (TS20, RNA in situ) PMID:9000438
- Fgfr2 (fibroblast growth factor receptor 2): (TS21, RNA in situ) PMID:20131355
- Tcf7 (transcription factor 7, T cell specific): (TS17, RNA in situ) PMID:8223271
- Sulf2 (sulfatase 2): (TS17, RNA in situ) PMID:17116694
- Tmsb4x (thymosin, beta 4, X chromosome): (TS20, RNA in situ) PMID:7739809
- Sema6c (sema domain, transmembrane domain (TM), and cytoplasmic domain, (semaphorin) 6C): (TS21, RNA in situ) PMID:12110693
- Sfpq (splicing factor proline/glutamine rich (polypyrimidine tract binding protein associated)): (TS27, RNA in situ) PMID:16033648
- Hnrnpl (heterogeneous nuclear ribonucleoprotein L): (TS27, RNA in situ) PMID:16033648
- Lhx2 (LIM homeobox protein 2): (TS19, RNA in situ) PMID:10051612; (TS20, RNA in situ) PMID:9078439
- Zfp24 (zinc finger protein 24): (TS27, RNA in situ) PMID:19544452; (TS20, RNA in situ) PMID:19544452
- Has3 (hyaluronan synthase 3): (TS23, RNA in situ) PMID:21267068
- Elmo3 (engulfment and cell motility 3): (TS28, RNA in situ) PMID:31521773
- Mki67 (antigen identified by monoclonal antibody Ki 67): (TS22, immunohistochemistry) PMID:15977177; (TS28, RNA in situ) PMID:24154525; 1 more
- Fgfr3 (fibroblast growth factor receptor 3): (TS18, RNA in situ) PMID:33141892; (TS21, RNA in situ) PMID:20131355
- Gfap (glial fibrillary acidic protein): (TS28, immunohistochemistry) PMID:19725050; (TS22, immunohistochemistry) PMID:15977177
- Lsamp (limbic system-associated membrane protein): (TS21, knock-in reporter) PMID:24633737
- Son (Son DNA binding protein): (TS27, RNA in situ) PMID:16033648
- Crocc (ciliary rootlet coiled-coil, rootletin): (TS17, immunohistochemistry) PMID:12427867
- Dcx (doublecortin): (TS28, RNA in situ) PMID:24154525
- Alyref (Aly/REF export factor): (TS27, RNA in situ) PMID:16033648
- Elmo2 (engulfment and cell motility 2): (TS28, RNA in situ) PMID:31521773
- Sfrp2 (secreted frizzled-related protein 2): (TS22, RNA in situ) PMID:9853965
- Mycn (Mycn proto-oncogene, bHLH transcription factor): (TS21, knock-in reporter) PMID:24397388
- Gpc4 (glypican 4): (TS27, RNA in situ) PMID:22761013
- Tbr1 (T-box brain transcription factor 1): (TS27, immunohistochemistry) PMID:33484574
- Gli3 (GLI-Kruppel family member GLI3): (TS20, RNA in situ) PMID:10725236
- Sema6d (sema domain, transmembrane domain (TM), and cytoplasmic domain, (semaphorin) 6D): (TS21, RNA in situ) PMID:12110693
- Atp6v1b1 (ATPase, H+ transporting, lysosomal V1 subunit B1): (TS23, RNA in situ) PMID:21267068
- Id1 (inhibitor of DNA binding 1, HLH protein): (TS22, RNA in situ) PMID:1426618
- Ctnnb1 (catenin beta 1): (TS20, immunohistochemistry) PMID:12027456
- Ly6h (lymphocyte antigen 6 family member H): (TS23, RNA in situ) PMID:21267068
- Ltb4r1 (leukotriene B4 receptor 1): (TS23, immunohistochemistry) PMID:16940150
- Prc1 (protein regulator of cytokinesis 1): (TS28, RNA in situ) PMID:24154525
- Muc1 (mucin 1, transmembrane): (TS23, RNA in situ) PMID:21267068
- Cxcr4 (C-X-C motif chemokine receptor 4): (TS22, RNA in situ) PMID:10479460
- Bmp5 (bone morphogenetic protein 5): (TS21, RNA in situ) PMID:9187146
- Aimp1 (aminoacyl tRNA synthetase complex-interacting multifunctional protein 1): (TS18, RNA in situ) PMID:10878614
- Prom1 (prominin 1): (TS17, immunohistochemistry) PMID:17283184; (TS19, immunohistochemistry) PMID:17283184
- Ivns1abp (influenza virus NS1A binding protein): (TS23, RNA in situ) PMID:21267068
- St8sia4 (ST8 alpha-N-acetyl-neuraminide alpha-2,8-sialyltransferase 4): (TS23, RNA in situ) PMID:9499389; (TS18, RNA in situ) PMID:9499389; 1 more
- Bmp4 (bone morphogenetic protein 4): (TS21, RNA in situ) PMID:9187146
- Cdca3 (cell division cycle associated 3): (TS28, RNA in situ) PMID:24154525
- Dmd (dystrophin, muscular dystrophy): (TS20, RNA in situ) PMID:8589441; (TS23, RNA in situ) PMID:8589441
- Mkln1 (muskelin 1, intracellular mediator containing kelch motifs): (TS22, RNA in situ) PMID:17049906
- Gpr19 (G protein-coupled receptor 19): (TS28, knock-in reporter)
- Ntn1 (netrin 1): (TS28, knock-in reporter) PMID:21545793
- Zic2 (zinc finger protein of the cerebellum 2): (TS20, immunohistochemistry) PMID:12799086; (TS17, immunohistochemistry) PMID:12799086; 1 more
- Ptbp1 (polypyrimidine tract binding protein 1): (TS27, RNA in situ) PMID:16033648; (TS27, RNA in situ) PMID:11231079
- Casp3 (caspase 3): (TS24, immunohistochemistry) PMID:22048155
- Tgif1 (TGFB-induced factor homeobox 1): (TS24, RNA in situ) PMID:8901052; (TS23, RNA in situ) PMID:8901052; 1 more
- Pcna (proliferating cell nuclear antigen): (TS25, immunohistochemistry) PMID:16288735
- B3galt2 (UDP-Gal:betaGlcNAc beta 1,3-galactosyltransferase, polypeptide 2): (TS28, knock-in reporter)
- Dnmt3a (DNA methyltransferase 3A): (TS25, immunohistochemistry) PMID:16288735
- Nes (nestin): (TS27, immunohistochemistry) PMID:19544452; (TS22, immunohistochemistry) PMID:15977177
- Fgfr4 (fibroblast growth factor receptor 4): (TS21, RNA in situ) PMID:20131355
- Pecam1 (platelet/endothelial cell adhesion molecule 1): (TS22, immunohistochemistry) PMID:26646502; (TS20, immunohistochemistry) PMID:26646502; 1 more
- Fat1 (FAT atypical cadherin 1): (TS20, RNA in situ) PMID:10741417; (TS24, RNA in situ) PMID:10741417; 1 more
- Asb4 (ankyrin repeat and SOCS box-containing 4): (TS23, RNA in situ) PMID:21267068
- Sox11 (SRY (sex determining region Y)-box 11): (TS28, RNA in situ) PMID:24154525
- Vegfa (vascular endothelial growth factor A): (TS22, immunohistochemistry) PMID:26646502; (TS24, immunohistochemistry) PMID:26646502; 1 more
- Neurog2 (neurogenin 2): (TS20, RNA in situ) PMID:9000438
- St8sia2 (ST8 alpha-N-acetyl-neuraminide alpha-2,8-sialyltransferase 2): (TS20, RNA in situ) PMID:9499389; (TS18, RNA in situ) PMID:9499389; 1 more
- Anln (anillin, actin binding protein): (TS17, immunohistochemistry) PMID:17283184
- Eda (ectodysplasin-A): (TS20, RNA in situ) PMID:12972005
- Nup210 (nucleoporin 210): (TS21, RNA in situ) PMID:10469352
- Bmp7 (bone morphogenetic protein 7): (TS21, RNA in situ) PMID:9187146
- Rab31 (RAB31, member RAS oncogene family): (TS28, immunohistochemistry) PMID:19725050
- Oprl1 (opioid receptor-like 1): (TS23, RNA in situ) PMID:21267068
- Tubb3 (tubulin, beta 3 class III): (TS21, immunohistochemistry) PMID:10781944
- Gabra4 (gamma-aminobutyric acid type A receptor subunit alpha 4): (TS28, knock-in reporter)
- Fut4 (fucosyltransferase 4): (TS27, immunohistochemistry) PMID:21385876
- Edar (ectodysplasin-A receptor): (TS20, RNA in situ) PMID:12972005
